# FOXP2 (forkhead box P2)

Organism: Homo sapiens
Source: ChEA3 tissue library, endocrine glands
Content: genes co-expressed with the factor in samples of this tissue

Co-expressed genes (300):
RP11-288E14.2, RP11-846F4.6, AC136289.1, PPIAP11, WFDC8, C12orf43, PLA2G4E, CDH7, KCTD19, RP11-153I24.5, RP11-77I22.4, ZNF500, PIF1, ZNF8, MED15P9, SLC16A12, CCL15, SHANK2, SRARP, AC013262.1, CSF3R, PARP11, KLHL6, AC007679.1, ITGAD,
STOML1, CTC-479C5.12, SCNM1, ACBD7, RPH3A, RPL34P31, FFAR2, NOL9, RPL10P3, RP11-331G2.6, UGT1A1, C20orf144, ACOXL, RP11-646D13.1, KIAA1210, CTD-2311M21.2, GALNTL5, IGHVII-30-43, RPP14, P2RX5-TAX1BP3, AACS, SLC68A1, TMEM169, HEATR5B, RNASEK-C17orf49,
CATSPERB, FBXW12, ARFRP1, UBE3D, RP11-570L14.1, ISLR2, TIAM2, ACSM2B, HELB, TTLL9, GABPB2, ZNF268, TTLL7, DDX50P1, TNNT2, VWA5B1, SLC9A4, RPL34P27, RP11-229P13.2, ZC3H12D, EIF4BP2, CEP112, GSG1, RP11-805L22.2, NSUN3,
ING2, C1orf146, CDKL5, ATP8B5P, CLSPN, CLVS1, EIF3EP2, AC005740.3, PLAC9, RP11-510I6.2, IQANK1, RPL12P26, GPATCH11, AC005077.7, BST1, LBHD1, KLHDC8B, RP11-465I4.3, NALCN, ATP5MJ, NPHS2, RPL31P50, RP11-603K19.1, RPL12P7, ZNF90,
FAM221A, PLPPR4, TECRP1, HCN1, ADAM22, SLC35E3, ADAM3A, TMEM119, FAR2P3, ZNF37BP, PPIAL4G, TRMT2B, ZNF880, DRC9, KHDC1, ALG11, CIBAR1P2, IRAK1BP1, ETFA, NR2E1, NCF4, ZNF793, GCSHP5, WNT2B, MARCKSL1P2,
SLC8B1, HVCN1, SPECC1L-ADORA2A, MALRD1, FAM27E3, RGS12, CFAP206, RP11-267J23.4, CYP2B6, HEMK1, ANKS3, RHOXF2, GPR82, NPM3, PRR7, LILRA6, NSRP1, TTC34, C5AR1, RGMA, GCSH, RPL7P9, LRRIQ1, SLIRP-OT1, ZNF506,
DFFB, RP11-176H8.1, FANCC, TMEM120B, FCN1, RP4-569D19.5, BRIP1, RPL12P27, LRRC28, PINLYP, RP11-169L17.3, MSH5, NUDT7, PDSS2, BCORP1, TRIM72, GTF2H2, ZBTB8B, TMEM138, STARP1, RPP21, THAP9, NAGK, CWF19L1, DTD2,
RP11-621K7.1, LHX9, CFAP74, NR1I3, MIDEAS, CMBL, LRCH3, HYPK, ZBTB37, CFAP299, ALOX12P2, CHST12, KLRD1, PCDHGA5, CCR4, CREG2, KLF8, CATSPERG, ZNF253, SLC35F1, ZNF876P, ZNF157, GP2, CORO2A, SAG,
CNTLN, ZNF383, AC009237.8, HSD17B7, TMEM266, FAM227B, NME6, AARS2, SRD5A3, TECR, HERC2P8, RPL12P1, PAEP, RBM22P2, HERC2P5, EXPH5, ATP1B2, AC010970.2, XKR4, SHOX, FTH1P23, QPCTL, MS4A7, LYPD3, ZNF540,
CCDC150, PCLAF, KCNJ6, EBPL, LETM2, PNLIPRP1, ZNF66, AL354828.2, ZNF724, SHISA9, SPN, CASP2, KCNAB3, PLPPR2, SLC1A6, MPV17L, NOA1, UBR1, MNS1, FAM86DP, RP11-57C13.5, ZNF576, ACOT2, PDZD7, MINAR2,
KCNE3, FAM110D, SPATA32, HNRNPA1P54, CD27, OPHN1, FCF1P4, NTAN1, PLEKHS1, RP13-461N9.2, SCIMP, SLC44A5, RP11-777J24.1, IFT56, SNRPF, LRTOMT, SERAC1, CLEC7A, XPNPEP3, RP11-146D12.6, RP11-327I22.3, ZNF674, GRM6, SAA2, COA8,
AC068287.1, ZNF556, RP1-267D11.1, AGMO, CNOT9, NDUFV3, ZCCHC9, FAM161A, RP11-331H13.1, TRIM39, ACTR10, RPS26P31, SRGAP3, RP11-456J20.2, MTND2P23, WDR73, H2BC26, SLC22A9, CCL5, WDR59, ZNF260, EEF2K, RNASEK, RPL17P40, DPY19L3
